positive regulation of microtubule depolymerization
Schizosaccharomyces pombe, Gene Ontology annotations

Any process that activates or increases the frequency, rate or extent of microtubule depolymerization.

Identifier: GO:0031117
Synonyms: microtubule destabilization; positive regulation of microtubule disassembly; up regulation of microtubule depolymerization; up-regulation of microtubule depolymerization; upregulation of microtubule depolymerization
Parent terms: is a positive regulation of microtubule polymerization or depolymerization; is a regulation of microtubule depolymerization; is a positive regulation of protein depolymerization; is a positive regulation of supramolecular fiber organization
Regulates: positively regulates microtubule depolymerization
Aspect: biological process
Evidence codes: EXP inferred from experiment

Genes annotated directly (1):
- pka1 (cAMP-dependent protein kinase catalytic subunit Pka1): involved in, EXP PMID:26443240
